# autosomal dominant primary microcephaly 27

Organism: Xenopus laevis
Source: Alliance of Genome Resources disease annotations
Evidence codes: IEA electronic annotation

A primary microcephaly that is characterized by small head circumference apparent in early childhood and associated with global developmental delay manifest as delayed walking, inability to walk, impaired intellectual development, and poor or absent speech and that has material basis in heterozygous mutation in the LMNB2 gene on chromosome 19p13.

Associated genes (2):
- lmnb2.S (lamin B2 S homeolog): implicated via orthology, IEA based on LMNB2 (Hsa)
- lmnb2.L (lamin B2 L homeolog): implicated via orthology, IEA based on LMNB2 (Hsa)

Identifier: DOID:0051038
Synonyms: MCPH27
Parent terms: is a autosomal dominant primary microcephaly
